# complement deficiency

Organism: Drosophila melanogaster
Source: Alliance of Genome Resources disease annotations
Evidence codes: IEA electronic annotation

A primary immunodeficiency disease that is the result in a mutation of a gene encoding one of the thirty complement system proteins, produced predominantly in liver, which function to defend against infection and produce inflammation.

Associated genes (1):
- Spn27A (Serpin 27A): implicated via orthology, IEA based on SERPING1 (Hsa)

Further genes annotated to more specific terms (4):
CG34355, CG9095, Hasp, knk

Identifier: DOID:626
Synonyms: complement deficiency disease; hereditary complement deficiency disease; inherited complement deficiency disease; inherited complement deficiency diseases
Parent terms: is a primary immunodeficiency disease
Child terms with annotated genes: C1 inhibitor deficiency (1); atypical hemolytic-uremic syndrome (4)
